B cell, large intestine
Homo sapiens, Human Reference Atlas ASCT+B tables

Located in: gut associated lymphoid tissue (GALT)/Isolated lymphoid follicles (ILF); gut associated lymphoid tissue (GALT)/lamina propria; dermal skin-associated lymphoid tissue; subcutaneous skin-associated lymphoid tissue
Organ: large intestine
References: PMID:32160523 PMCID:PMC7155934; https://doi.org/10.1016/j.immuni.2020.02.001; PMID:24997029; https://doi.org/10.1007/978-1-4939-0897-4_3

Gene markers (6):
- CR2 (complement C3d receptor 2)
- CD19 (CD19 molecule)
- MS4A1 (membrane spanning 4-domains A1)
- CD79A (CD79a molecule)
- PTGDR2 (prostaglandin D2 receptor 2)
- ITGAM (integrin subunit alpha M)

Protein markers (6):
CD19, CD79A, CR2, ITGAM, MS4A1, PTGDR2
